Gene set: inguinal
Species: Homo sapiens
Database: Harmonizome dataset GeneRIF Biological Term Annotations
Description: The lower region of the anterior abdominal wall located laterally to the pubic region. (Experimental Factor Ontology, EFO_0001397)
Set type: biological term
Association: gene-biological term associations from literature-supported statements describing functions of genes
Measurement: association by literature curation

Genes (19):
- SIRT1 (sirtuin 1)
- TBX2 (T-box transcription factor 2)
- COL1A1 (collagen type I alpha 1 chain)
- CDX2 (caudal type homeobox 2)
- ACE (angiotensin I converting enzyme)
- TIMP1 (TIMP metallopeptidase inhibitor 1)
- AR (androgen receptor)
- TBX3 (T-box transcription factor 3)
- USP26 (ubiquitin specific peptidase 26)
- KRT20 (keratin 20)
- MMP9 (matrix metallopeptidase 9)
- KRT7 (keratin 7)
- FCER2 (Fc epsilon receptor II)
- TBX1 (T-box transcription factor 1)
- CRP (C-reactive protein)
- SRD5A2 (steroid 5 alpha-reductase 2)
- MMP2 (matrix metallopeptidase 2)
- HGF (hepatocyte growth factor)
- TIMP2 (TIMP metallopeptidase inhibitor 2)
